GO term: 3'-5' exonuclease activity
Species: Canis lupus familiaris
Database: Gene Ontology annotations
Description: Catalysis of the hydrolysis of ester linkages within nucleic acids by removing nucleotide residues from the 3' end.
Identifier: GO:0008408
Synonyms: 3'-5'-exonuclease activity
Parent terms: is a exonuclease activity
Child terms with annotated genes: 3'-5'-RNA exonuclease activity (28); 3'-5'-DNA exonuclease activity (18)
Aspect: molecular function
Evidence codes: IBA biological aspect of ancestor; IEA electronic annotation

Genes annotated directly (2):
- TRIR (telomerase RNA component interacting RNase): enables, IEA; IBA
- RAD50 (RAD50 double strand break repair protein): contributes to, IEA

Genes annotated directly: enables, IEA (13):
- WRN (WRN RecQ like helicase)
- NME7 (NME/NM23 family member 7)
- TREX1 (three prime repair exonuclease 1)
- EXOSC10 (exosome component 10)
- EXD2 (exonuclease 3'-5' domain containing 2)
- POLG (DNA polymerase gamma, catalytic subunit)
- EXD3 (exonuclease 3'-5' domain containing 3)
- REXO4 (REX4 homolog, 3'-5' exonuclease)
- ERI1 (exoribonuclease 1)
- APLF (aprataxin and PNKP like factor)
- MRE11 (MRE11 homolog, double strand break repair nuclease)
- EXD1 (exonuclease 3'-5' domain containing 1)
- REXO2 (RNA exonuclease 2)

Further genes annotated to more specific terms (35):
- A0A8I3MAN9
- DIS3 (DIS3 homolog, exosome endoribonuclease and 3'-5' exoribonuclease)
- ERI3 (ERI1 exoribonuclease family member 3)
- TATDN3 (TatD DNase domain containing 3)
- PARN (poly(A)-specific ribonuclease)
- NOCT (nocturnin)
- CNOT6L (CCR4-NOT transcription complex subunit 6 like)
- APEX2 (apurinic/apyrimidinic endodeoxyribonuclease 2)
- PDE12 (phosphodiesterase 12)
- NME5 (NME/NM23 family member 5)
- MEIOB (meiosis specific with OB-fold)
- USB1 (U6 snRNA biogenesis phosphodiesterase 1)
- CNOT7 (CCR4-NOT transcription complex subunit 7)
- POLE (DNA polymerase epsilon, catalytic subunit)
- ANGEL1 (angel homolog 1)
- PNPT1 (polyribonucleotide nucleotidyltransferase 1)
- CNOT8 (CCR4-NOT transcription complex subunit 8)
- ANGEL2 (angel homolog 2)
- CNOT1 (CCR4-NOT transcription complex subunit 1)
- APEX1 (apurinic/apyrimidinic endodeoxyribonuclease 1)
- NME1 (non-metastatic cells 1, protein (NM23A) expressed in)
- DIS3L (DIS3 like exosome 3'-5' exoribonuclease)
- PNLDC1 (PARN like ribonuclease domain containing exonuclease 1)
- CNOT6 (CCR4-NOT transcription complex subunit 6)
- SUPV3L1 (Suv3 like RNA helicase)
- RAD9A (RAD9 checkpoint clamp component A)
- ISG20L2 (interferon stimulated exonuclease gene 20 like 2)
- TOE1 (target of EGR1, exonuclease)
- ISG20 (interferon stimulated exonuclease gene 20)
- ERI2 (ERI1 exoribonuclease family member 2)
- DIS3L2 (DIS3 like 3'-5' exoribonuclease 2)
- POLRMT (RNA polymerase mitochondrial)
- PAN2 (poly(A) specific ribonuclease subunit PAN2)
- A0A8I3MZF9
- TATDN1 (TatD DNase domain containing 1)
